Organism: Drosophila melanogaster
Source: Alliance of Genome Resources curated wild-type expression

Genes expressed here (1):
- Or67b (Odorant receptor 67b): (adult stage, in situ reporter); (adult stage, in situ reporter) PMID:16139209; 2 more

Structure: adult olfactory receptor neuron Or67b
Adult olfactory receptor neuron (ORN) that expresses Or67b (Benton et al., 2025). Its dendrite transduces signals from antennal basiconic sensillum ab9 and it responds to alcohols (Benton et al., 2025). Its axon innervates antennal lobe glomerulus VA3, bilaterally, fasciculating with the antennal lobe commissure (Kaur et al., 2019). It develops from an Nab precursor (Benton et al., 2025). There are around 15 of these cells on each side (Benton et al., 2025).
Identifier: FBbt:00067023
Synonyms: adult odorant receptor neuron Or67b; adult ORN (Or67b); adult ORN ab9B; adult ORN ab9Y; adult ORN Or67b; ORN_VA3
Parent terms: is a antennal olfactory receptor neuron of basiconic sensillum; is a bilateral antennal lobe receptor neuron
